PWP2
Saccharomyces cerevisiae, YeastEnrichr library PPI Hubs BioGRID 2018

Set type: interaction partners of the named gene

Genes (129):
- ENP2 (ribosome biosynthesis protein ENP2)
- PUF2 (Puf2p)
- RML2 (mitochondrial 54S ribosomal protein uL2m RML2)
- RPS8A (40S ribosomal protein eS8 RPS8A)
- HCA4 (RNA-dependent ATPase HCA4)
- NOP58 (RNA-processing protein NOP58)
- RPL1A (60S ribosomal protein uL1 RPL1A)
- HHF2 (histone H4)
- ULP2 (SUMO protease ULP2)
- SPB4 (ATP-dependent RNA helicase SPB4)
- EMG1 (18S rRNA pseudouridine methyltransferase)
- RPS4A (40S ribosomal protein eS4 RPS4A)
- UTP4 (small subunit rRNA maturation protein UTP4)
- RPS16A (40S ribosomal protein uS9 RPS16A)
- LCP5 (small subunit rRNA maturation protein LCP5)
- DBP8 (ATP-dependent RNA helicase DBP8)
- YGR210C (uncharacterized protein)
- SOF1 (rRNA-processing protein SOF1)
- STX19
- KRE33 (ribosome biosynthesis protein KRE33)
- RPS3 (40S ribosomal protein uS3 RPS3)
- BFR1 (Bfr1p)
- BUL2 (ubiquitin-ubiquitin ligase BUL2)
- UTP10 (snoRNA-binding rRNA-processing protein UTP10)
- RPS5 (40S ribosomal protein uS7 RPS5)
- GIS2 (mRNA-binding translational activator GIS2)
- RPL36A (60S ribosomal protein eL36 RPL36A)
- ADE4 (amidophosphoribosyltransferase)
- DIM1 (putative dimethyladenosine transferase)
- RRP7 (Rrp7p)
- UBP10 (ubiquitin-specific protease UBP10)
- CSL4 (exosome non-catalytic core subunit CSL4)
- RRP12 (mRNA-binding protein RRP12)
- MMS22 (Mms22p)
- RPS18A (40S ribosomal protein uS13 RPS18A)
- NOP9 (RNA-binding RNA processing protein NOP9)
- RPS9B (40S ribosomal protein uS4 RPS9B)
- UTP18 (Utp18p)
- RPS17B (40S ribosomal protein eS17 RPS17B)
- UTP15 (snoRNA-binding rRNA-processing protein UTP15)
- ERO1 (ER oxidoreductin)
- CRM1 (exportin CRM1)
- NOP56 (snoRNP complex protein NOP56)
- UTP30 (Utp30p)
- RPS17A (40S ribosomal protein eS17 RPS17A)
- RPL19A (60S ribosomal protein eL19 RPL19A)
- RPL4A (60S ribosomal protein uL4 RPL4A)
- PRE9 (proteasome core particle subunit alpha 3)
- ISW1 (chromatin-remodeling ATPase ISW1)
- SSB2 (Hsp70 family ATPase SSB2)
- MRD1 (RNA-binding ribosome biosynthesis protein MRD1)
- UTP9 (Utp9p)
- NOP6 (Nop6p)
- RPL26B (60S ribosomal protein uL24 RPL26B)
- RPS1A (40S ribosomal protein eS1 RPS1A)
- UTP13 (U3 snoRNA-associated protein UTP13)
- NAB2 (mRNA-binding protein NAB2)
- IMP4 (snoRNA-binding rRNA-processing protein IMP4)
- ECM16 (ATP-dependent RNA helicase ECM16)
- NOP1 (rRNA methyltransferase NOP1)
- RPL17A (60S ribosomal protein uL22 RPL17A)
- BUD21 (Bud21p)
- IMP3 (snoRNA-binding rRNA-processing protein IMP3)
- RPL27A (60S ribosomal protein eL27 RPL27A)
- GTO1 (omega-class glutathione transferase)
- RPL3 (60S ribosomal protein uL3 RPL3)
- FAF1 (Faf1p)
- PNO1 (Pno1p)
- HTA2 (histone H2A)
- UTP6 (snoRNA-binding rRNA-processing protein UTP6)
- UTP21 (rRNA-processing protein UTP21)
- CBF5 (pseudouridine synthase CBF5)
- RPS22A (40S ribosomal protein uS8 RPS22A)
- UTP11 (rRNA-processing protein UTP11)
- RPL15A (60S ribosomal protein eL15 RPL15A)
- HAS1 (ATP-dependent RNA helicase HAS1)
- RPL11B (60S ribosomal protein uL5 RPL11B)
- CMS1 (Cms1p)
- RPS13 (40S ribosomal protein uS15 RPS13)
- RPL6B (60S ribosomal protein eL6 RPL6B)
- RCL1 (rRNA-processing endoribonuclease)
- RLP7 (Rlp7p)
- TRIM38
- RPL5 (60S ribosomal protein uL18 RPL5)
- DIP2 (snoRNA-binding rRNA-processing protein DIP2)
- UTP20 (Utp20p)
- PRP43 (DEAH-box ATP-dependent RNA helicase PRP43)
- BMS1 (GTPase BMS1)
- BRX1 (ribosome biogenesis protein BRX1)
- PRE6 (proteasome core particle subunit alpha 4)
- RRP9 (ribosomal RNA-processing protein RRP9)
- MVD1 (diphosphomevalonate decarboxylase MVD1)
- RPS11A (40S ribosomal protein uS17 RPS11A)
- RPS14A (40S ribosomal protein uS11 RPS14A)
- RPS1B (40S ribosomal protein eS1 RPS1B)
- RPL2A (60S ribosomal protein uL2 RPL2A)
- ESP1 (separase)
- RRP5 (Rrp5p)
- RPL33A (60S ribosomal protein eL33 RPL33A)
- NAN1 (Nan1p)
- RPS24B (40S ribosomal protein eS24 RPS24B)
- UTP7 (Utp7p)
- MPP10 (rRNA-processing protein MPP10)
- ROK1 (RNA-dependent ATPase ROK1)
- VAM6 (Vam6p)
- RPL16B (60S ribosomal protein uL13 RPL16B)
- HSP82 (Hsp90 family chaperone HSP82)
- BFR2 (rRNA-processing protein BFR2)
- ESF2 (RNA-binding ATPase activator ESF2)
- RPP2B (ribosomal protein P2 RPP2B)
- ENP1 (snoRNA-binding rRNA-processing protein ENP1)
- RPS7A (40S ribosomal protein eS7 RPS7A)
- RPS9A (40S ribosomal protein uS4 RPS9A)
- ESF1 (pre-rRNA-processing protein ESF1)
- UTP8 (Utp8p)
- NOP14 (snoRNA-binding rRNA-processing protein NOP14)
- RPS14B (40S ribosomal protein uS11 RPS14B)
- RPL13B (60S ribosomal protein eL13 RPL13B)
- NOC4 (ribosome biosynthesis protein NOC4)
- RPC82 (DNA-directed RNA polymerase III subunit C82)
- SCL1 (proteasome core particle subunit alpha 1)
- UTP22 (rRNA-processing protein UTP22)
- ERCC6L
- PXR1 (telomerase inhibitor)
- RPS22B (40S ribosomal protein uS8 RPS22B)
- RPS4B (40S ribosomal protein eS4 RPS4B)
- RPL4B (60S ribosomal protein uL4 RPL4B)
- NOP19 (Nop19p)
- KRR1 (ribosome biosynthesis protein KRR1)
